SNRNP35 (Homo sapiens): relations recorded in curated interaction databases

SNRNP35 interacts with ANKRD11 (IntAct/BioGRID) [PMID 32296183]; APP (BioGRID) [PMID 21832049]; CBX5 (IntAct) [PMID 32814053]; CCDC57 (IntAct/BioGRID) [PMID 32296183]; CCT6A (IntAct) [PMID 32814053]; CHD4 (HPRD) [PMID 12493763]; CKS1B (IntAct/BioGRID) [PMID 32296183]; CLK3 (IntAct/BioGRID) [PMID 32296183]; DHX15 (HPRD) [PMID 15146077]; EXOSC6 (HPRD) [PMID 15231747]; FBLN5 (HPRD) [PMID 12493763]; GORASP2 (IntAct) [PMID 32814053]; GTF2I (HPRD) [PMID 12493763]; HDAC2 (HPRD) [PMID 12493763]; HMG20B (HPRD) [PMID 12493763]; HTR4 (HPRD) [PMID 12493763]; ILK (IntAct/BioGRID) [PMID 21900206]; JMJD6 (BioGRID) [PMID 33961781]; KDM1A (HPRD) [PMID 12493763]; MAP4K2 (IntAct/BioGRID) [PMID 21900206]; MTA1 (HPRD) [PMID 12493763]; MTA2 (HPRD) [PMID 12493763]; NUDT18 (HPRD) [PMID 16189514]; PDCD7 (IntAct/BioGRID/HPRD) [PMID 15146077, 28514442, 33961781]; PHF5A (BioGRID) [PMID 33961781].
SNRNP35 interacts with PLEKHF2 (IntAct/BioGRID) [PMID 32296183]; PRKACA (IntAct) [PMID 32814053]; PTBP3 (IntAct) [PMID 22575643]; RAB6A (IntAct) [PMID 32814053]; RBBP4 (HPRD) [PMID 12493763]; RBBP7 (HPRD) [PMID 12493763]; RBM48 (HPRD) [PMID 16169070]; RBPMS (HPRD) [PMID 16189514]; RCOR1 (HPRD) [PMID 12493763]; RCOR3 (HPRD) [PMID 16189514]; RIGI (BioGRID) [PMID 32513696]; RNPC3 (IntAct/BioGRID) [PMID 28514442, 33961781]; RNU11 (BioGRID) [PMID 15146077]; RNU12 (BioGRID) [PMID 15146077]; SBK3 (IntAct/BioGRID) [PMID 32296183]; SERPINH1 (IntAct) [PMID 32814053]; SF3B1 (BioGRID/HPRD) [PMID 15146077, 35271311]; SF3B6 (HPRD) [PMID 15146077]; SIN3A (HPRD) [PMID 12493763]; SNAPC3 (IntAct/BioGRID) [PMID 32296183]; SNRNP25 (BioGRID) [PMID 33961781]; SNRNP48 (IntAct/BioGRID) [PMID 28514442, 33961781]; SNRNP70 (BioGRID) [PMID 29802200]; SNRPB (BioGRID) [PMID 35271311]; SNRPD1 (HPRD) [PMID 15146077].
SNRNP35 interacts with SNRPD2 (BioGRID/HPRD) [PMID 15146077, 35271311]; SNRPD3 (BioGRID/HPRD) [PMID 15146077, 33961781]; SNRPE (IntAct/BioGRID/HPRD) [PMID 15146077, 28514442, 33961781]; SNRPF (IntAct/BioGRID/HPRD) [PMID 15146077, 28514442, 33961781, 35271311]; SNRPG (BioGRID/HPRD) [PMID 15146077, 28514442, 33961781]; SNRPGP15 (IntAct) [PMID 28514442]; SNRPN (IntAct/BioGRID) [PMID 28514442, 33961781]; SRPK2 (IntAct/BioGRID) [PMID 23602568]; SYT17 (IntAct/BioGRID) [PMID 32296183]; TAB1 (IntAct/BioGRID) [PMID 21900206]; TGFBR2 (IntAct) [PMID 32814053]; TNFSF11 (IntAct/BioGRID) [PMID 21900206]; U2AF1 (IntAct/BioGRID) [PMID 32296183]; VCP (IntAct) [PMID 32814053]; XRCC6 (HPRD) [PMID 16169070]; ZCRB1 (IntAct/BioGRID) [PMID 28514442, 33961781]; ZMAT5 (BioGRID) [PMID 33961781]; ZMYM2 (HPRD) [PMID 12493763]; ZMYM3 (HPRD) [PMID 12493763]; ZRANB1 (BioGRID) [PMID 35944360]; ZRSR2 (IntAct/BioGRID/HPRD) [PMID 15146077, 26186194, 28514442, 33961781].
SNRNP35 is in a complex with DHX15 (CORUM) [PMID 15146077]; PDCD7 (CORUM) [PMID 15146077]; PRKRIP1 (CORUM) [PMID 15146077]; PRPF8 (CORUM) [PMID 15146077]; RNPC3 (CORUM) [PMID 15146077]; SF3B1 (CORUM) [PMID 15146077]; SF3B2 (CORUM) [PMID 15146077]; SF3B3 (CORUM) [PMID 15146077]; SF3B4 (CORUM) [PMID 15146077]; SF3B5 (CORUM) [PMID 15146077]; SF3B6 (CORUM) [PMID 15146077]; SNRNP25 (CORUM) [PMID 15146077]; SNRNP48 (CORUM) [PMID 15146077]; SNRPB (CORUM) [PMID 15146077]; SNRPD1 (CORUM) [PMID 15146077]; SNRPD2 (CORUM) [PMID 15146077]; SNRPD3 (CORUM) [PMID 15146077]; SNRPE (CORUM) [PMID 15146077]; SNRPF (CORUM) [PMID 15146077]; SNRPG (CORUM) [PMID 15146077]; SRSF7 (CORUM) [PMID 15146077]; TOE1 (CORUM) [PMID 15146077]; YBX1 (CORUM) [PMID 15146077]; ZCRB1 (CORUM) [PMID 15146077]; ZMAT5 (CORUM) [PMID 15146077].
SNRNP35 is in a complex with ZRSR2 (CORUM) [PMID 15146077].